obsolete D-amino acid metabolic process
Pseudomonas aeruginosa PAO1, Gene Ontology annotations

OBSOLETE. The chemical reactions and pathways involving D-amino acids, the D-enantiomers of amino acids.

Identifier: GO:0046416
Synonyms: D-amino acid metabolism
Aspect: biological process
Evidence codes: IEA electronic annotation

Genes annotated directly (1):
- dsdA (D-serine dehydratase): involved in, IEA
